# PROPANTHELINE BROMIDE

Organism: Homo sapiens
Source: DSigDB
Evidence: approved drug, ChEMBL activity

Targets (2):
- APEX1 (apurinic/apyrimidinic endodeoxyribonuclease 1): Potency 8912.5 nM
- NFE2L2 (NFE2 like bZIP transcription factor 2): Potency 5173.5 nM
